Organism: Homo sapiens
Source: Harmonizome dataset GO Biological Process Annotations 2023
Set type: biological process
Association: gene-biological process associations from curated gene annotations
Measurement: association by literature curation

Genes (12):
CNNM4 MAGT1 MMGT1 NIPA1 NIPAL1 NIPAL2 NIPAL3 NIPAL4 PLIN4 SLC41A1 SLC41A2 TUSC3

Gene list: magnesium ion transport
The directed movement of magnesium (Mg) ions into, out of or within a cell, or between cells, by means of some agent such as a transporter or pore. (Gene Ontology, GO_0015693)
Link: http://amigo.geneontology.org/amigo/term/GO_0015693
